Organism: Xenopus tropicalis
Source: Gene Ontology annotations
Aspect: biological process
Evidence codes: IBA biological aspect of ancestor; IEA electronic annotation; ISS sequence or structural similarity

Genes annotated directly (6):
- alpl: involved in, IBA
- fbxl15 (F-box and leucine-rich repeat protein 15): acts upstream of or within, ISS
- lgr4 (leucine-rich repeat containing G protein-coupled receptor 4): acts upstream of or within, ISS
- ifitm5 (interferon induced transmembrane protein 5): involved in, IBA
- LOC116408818 (parathyroid hormone 4-like): acts upstream of or within, IEA
- pthlh (parathyroid hormone-like hormone): acts upstream of or within, IEA

Further genes annotated to more specific terms (1):
- phospho1 (phosphatase, orphan 1)

GO term: bone mineralization
The deposition of hydroxyapatite, a form of calcium phosphate with the formula Ca10(PO4)6(OH)2, in bone tissue.
Identifier: GO:0030282
Parent terms: is a biomineral tissue development; is a animal gross anatomical part developmental process; part of ossification
Child terms with annotated genes: bone mineralization involved in bone maturation (1)
